Organism: Mus musculus
Source: CellMarker 2.0
Tissue: Cerebral organoid
Condition: normal

Marker genes (5):
- Dcx (doublecortin): experiment (PMID 30858616)
- Myt1l (myelin transcription factor 1-like): experiment (PMID 30858616)
- Snap25 (synaptosomal-associated protein 25): experiment (PMID 30858616)
- Stmn2 (stathmin-like 2): experiment (PMID 30858616)
- Tubb3 (tubulin, beta 3 class III): experiment (PMID 30858616)

Cell type: Neuron, Cerebral organoid
Cell Ontology: CL:0000540
Papers: Altered neuronal migratory trajectories in human cerebral organoids derived from individuals with neuronal heterotopia. Nature medicine 2019 (PMID 30858616)
